Organism: Gallus gallus
Source: Gene Ontology annotations
Aspect: biological process
Evidence codes: IBA biological aspect of ancestor; IEA electronic annotation

Genes annotated directly (3):
- ACLY: involved in, IEA
- ACO1 (aconitase 1, soluble): involved in, IBA; IEA
- CS (citrate synthase): involved in, IEA

GO term: citrate metabolic process
The chemical reactions and pathways involving citrate, 2-hydroxy-1,2,3-propanetricarboxylate. Citrate is widely distributed in nature and is an important intermediate in the TCA cycle and the glyoxylate cycle.
Identifier: GO:0006101
Synonyms: citrate metabolism
Parent terms: is a tricarboxylic acid metabolic process
